Organism: Mus musculus
Source: miEAA, miRBase Seed family mature

microRNAs (1):
mmu-miR-7657-3p

microRNA set: UCCUUGC
